# posterior notopleural bristle

Organism: Drosophila melanogaster
Source: FlyBase phenotype annotations (phenotypic class, or the anatomical structure affected)

Posterior-most of the two notopleural bristles.

Genes whose perturbation gives this phenotype (4):
- CtBP (C-terminal Binding Protein): CtBP<87De-10> (adult stage, somatic clone, increased number) PMID:18992810; CtBP<87De-10> (adult stage, somatic clone) PMID:18992810
- gig (gigas): gig<109> (somatic clone) PMID:9437021
- N (Notch): N<Ax-M1> PMID:15703278
- sc (scute): sc<eas4> PMID:10207068; sc<ebs1> PMID:10207068; sc<ebs11> PMID:10207068; 3 more

Identifier: FBbt:00004302
Synonyms: pNP
Parent terms: is a notopleural bristle
